Organism: Mus musculus
Source: miEAA, miRPathDB GO Cellular component mature

microRNAs (5):
mmu-miR-697, mmu-miR-1936, mmu-miR-5110, mmu-miR-3074-2-3p, mmu-miR-151-5p

microRNA set: oxidoreductase complex
